# regulation of proton transport

Organism: Arabidopsis thaliana
Source: Gene Ontology annotations
Aspect: biological process
Evidence codes: IDA direct assay; IGI genetic interaction; ISS sequence or structural similarity; TAS traceable author statement

Any process that modulates the frequency, rate or extent of proton transport into, out of or within a cell, or between cells, by means of some agent such as a transporter or pore.

Genes annotated directly (6):
- AT1G53110 (proton pump-interactor): involved in, ISS
- AT5G36690 (proton pump-interactor): involved in, ISS
- AT5G36780 (proton pump-interactor): involved in, ISS
- PHOT1 (phototropin 1): acts upstream of or within, IGI with PHOT2 PMID:15821287
- PPI1 (proton pump interactor 1): acts upstream of or within, TAS PMID:12182706 | involved in, IDA PMID:16279950
- PPI2 (proton pump interactor 2): acts upstream of or within, ISS PMID:12182706 | involved in, ISS

Identifier: GO:0010155
Parent terms: is a regulation of monoatomic cation transmembrane transport
Regulates: regulates proton transmembrane transport
